Organism: Caenorhabditis elegans
Source: WormEnrichr library GO Biological Process GeneRIF
Set type: genes linked to the term through PubMed papers that mention both

Genes (24):
- ubr-4 (UBR-type domain-containing protein)
- npr-1 (Neuropeptide receptor npr-1)
- unc-70 (Spectrin beta chain)
- dsh-1 (DiSHevelled related)
- clhm-1 (Calcium homeostasis modulator protein)
- unc-8 (Degenerin unc-8)
- mec-6 (Mechanosensory abnormality protein 6)
- mec-12 (Detyrosinated tubulin alpha-3 chain)
- unc-6 (Netrin unc-6)
- ced-7 (ABC transporter ced-7;ABC transporter domain-containing protein)
- unc-40 (Netrin receptor unc-40)
- enu-3.1 (ENhancer of Uncoordination)
- eff-1 (Protein kinase domain-containing protein)
- lin-44 (Abnormal cell lineage protein 44)
- let-7 (ncRNA)
- egl-5 (Homeobox protein egl-5)
- mec-10 (Degenerin mec-10)
- dlk-1 (Mitogen-activated protein kinase kinase kinase dlk-1)
- mec-2 (Band 7 domain-containing protein;Mechanosensory protein 2)
- mec-4 (Degenerin mec-4)
- poml-1 (PON (paraoxonase) and MEC-6 Like)
- dop-4 (Dopamine receptor 4)
- rhgf-1 (Guanine nucleotide exchange factor)
- coel-1 (Tubulin-specific chaperone cofactor E-like protein)

Gene list: sensory perception of touch (GO:0050975)
